Corticotropes, Pituitary glands
Mus musculus, singleCellBase

Papers: Single-Cell RNA Sequencing Reveals Novel Markers of Male Pituitary Stem Cells and Hormone-Producing Cell Types
Tissue: Pituitary glands

Markers, PMID 30335147 (2):
- Pomc (pro-opiomelanocortin-alpha)
- Pax7-
